# plasma membrane organization (GO:0007009)

Organism: Caenorhabditis elegans
Source: WormEnrichr library Coexpression Predicted GO Biological Process 2018
Set type: genes predicted for the term from their co-expression with genes already linked to it

Genes (200):
abt-1, abt-5, acdh-8, acl-13, alg-3, alg-4, anp-1, ant-1.3, ant-1.4, aqp-3, B0207.7, B0218.5, B0524.2, C02G6.2, C03C10.2, C05C12.1, C06A8.6, C08F8.6, C09D4.3, C10G11.8, C14A4.13, C14C10.1, C18H7.4, C25A8.5, C27A7.5,
C27D6.11, C27D8.1, C28A5.6, C28F5.4, C33F10.12, C34B2.3, C35E7.10, C49C8.1, C50F4.10, C55B7.10, C55C3.4, C56A3.8, C56G2.5, catp-4, cbs-2, cdc-25.4, clp-3, clp-6, cnnm-4, cnnm-5, cpb-1, cpb-2, cyc-2.2, cyn-2, cysl-4,
D2024.1, D2045.5, dhhc-12, dot-1.3, elo-7, elo-8, F17E9.3, F21F3.2, F22B3.8, F23C8.7, F23C8.8, F25F2.1, F26A1.3, F26A1.4, F26E4.5, F32B4.2, F33D11.7, F35C11.3, F36H12.9, F37A4.5, F38E1.3, F41G3.5, F53C3.1, F56F4.3, F57B9.8,
F59A3.8, F59A6.4, fer-1, fis-1, fog-3, frk-1, gcy-12, gcy-2, glna-3, glo-4, gskl-2, gsp-3, gsp-4, H05L14.1, hcp-2, hecw-1, his-70, K06H7.8, K07A3.3, K09B11.5, K09E4.1, K11C4.1, kin-14, kin-21, kin-24,
kin-26, kin-35, kin-5, kmo-2, M05D6.1, M7.7, marc-1, marc-2, mctp-1, mib-1, mps-3, msp-38, msp-77, nape-2, ncr-2, nkb-2, pck-3, R05H5.4, R10D12.10, R11E3.1, R13H9.6, rnh-1.1, rpn-6.2, scrm-5, scrm-6,
scrm-7, scrm-8, snf-10, snf-2, snf-5, snf-7, snf-9, spe-10, spe-12, spe-15, spe-17, spe-19, spe-21, spe-4, spe-41, spe-5, spe-55, spe-6, spe-8, sulp-6, T05A7.6, T05C12.1, T05F1.8, T06C10.3, T09B4.7,
T11F8.4, T15B12.2, T19D12.5, T21G5.1, T25B9.4, T25B9.5, tag-191, tag-314, tag-344, ttbk-2.1, ttbk-2.2, ttbk-8.1, ttbk-8.2, twk-37, uggt-2, W01B6.5, W02B12.12, W03A5.1, W03G9.5, W06F12.3, wht-4, wht-5, wht-6, wht-8, Y106G6D.4,
Y106G6E.1, Y116A8C.24, Y38H8A.4, Y39G8C.2, Y43C5B.2, Y47G6A.13, Y52D5A.2, Y65B4A.9, Y69E1A.3, Y69F12A.1, Y71F9AL.2, Y71G12B.27, Y92H12A.2, ZC581.2, ZC581.7, ZK1251.3, ZK354.2, ZK354.6, ZK507.1, ZK507.3, ZK596.2, ZK622.1, ZK666.8, ZK945.8, ZK970.8
